Organism: Arabidopsis thaliana
Source: UniBind robust binding sites (part 1 of 2)
Method: ChIP-seq peaks with a well-placed motif match, within 1000 bases of a transcription start site

Genes with a site, most supported first (5128):
NGA3, AT1G01100, IQD18, AT1G01170, AT1G01180, AT1G04013, AT1G01225, AT1G01260, CNGC10, AT1G01350, AT1G01540, MPK11, AT1G01570, PIP1C, PUB54, PRD3, AT1G01830, AT1G02030, AT1G02260, AT1G02405, AT1G02410, ARFD1A, ABCB11, AT1G02740, AT1G02750,
AT1G04147, LPA1, AT1G02990, SPI, AT1G03220, AT1G03370, AT1G03610, AT1G03820, FLA9, PCS2, SUVR1, TPR3, AT1G04200, ERS2, AT1G04330, AT1G04500, TPR4, AT1G04540, AT1G04555, AT1G05140, emb2394, GLR3.4, AT1G04353, AT1G05220, AT1G05370,
5PTASE13, AT1G05675, AT1G05950, AT1G05960, AT1G06137, MEF3, AT1G04487, AT1G06650, AT1G04493, AT1G06700, AT1G06840, AT1G07160, AT1G07170, AT1G07280, AT1G07380, RLP1, HAI2, AT1G07485, AT1G07520, SCL14, AT1G04597, APK1A, AT1G07580, AT1G07700, LBD1,
AT1G07940, AT1G08050, ACA7, NVL, CRT3, HDA08, ALB1, AT1G08900, AT1G08940, AT1G09160, AT1G09230, AT1G09370, AT1G04697, AT1G09390, AT1G09500, AT1G09520, HEMA2, AT1G10090, AT1G10140, AT1G10340, AT1G10410, AT1G10586, ACLA-1, AT1G10745, TIF3H1,
AT1G10850, LOV1, AT1G10990, AT1G11040, AT1G11050, AT1G11185, BFN1, AT1G11200, AT1G11210, CRR22, AT1G11300, AT1G11303, AT1G11320, AT1G11330, AT1G11370, AT1G11572, AT1G11785, ADT1, AT1G11925, AT1G11950, AT1G11960, AT1G11970, AT1G12070, RFL1, AT1G12380,
AT1G12500, AT1G12570, PEPKR1, AT1G04963, AT1G12600, RBL6, AT1G12760, AT1G12990, AT1G13000, AT1G13010, CYP71B7, ACA.l, AT1G04997, AT1G13310, AT1G13470, AT1G13490, AT1G13510, AT1G13520, AT1G13550, LAG13, PSK1, AT1G13607, AT1G05023, PGL1, AT1G13830,
AT1G14010, AT1G14020, AT1G14170, AT1G14180, AT1G05067, AT1G05073, AT1G05097, AT1G14600, TTA1, AT1G14780, QSOX1, GLYI4, AT1G15490, ABCG40, CYCA2;3, AT1G15610, AT1G15625, AT1G15670, GOS11, AT1G15885, AT1G15890, AT1G15900, FDM1, CCR1, AT1G16100,
WAKL6, WAKL2, WAKL4, WAKL5, AT1G16210, AT1G16220, AT1G16360, OCT6, MC8, AT1G16430, AT1G05237, AT1G16510, AT1G05247, AT1G16635, AT1G16640, RABA1b, AT1G16930, AT1G17090, HBP1, AT1G17147, GSTU24, RLP3, AHA10, AT1G17300, LOX3,
AT1G17500, HAB2, AT1G17640, AT1G05317, AT1G05323, PEPR2, AT1G17790, ENODL22, AT1G05347, AT1G17850, AT1G17860, RABA6b, HIK, AT1G18390, BEE1, CDPK1, AT1G19020, AT1G19025, ARR7, AT1G19210, AT1G19240, AT1G19310, BES1, RRA3, MIR169h,
PUP14, AT1G05533, SPL14, AT1G05623, AT1G21080, IGMT1, MIR5999, AT1G05633, IGMT4, WAK2, AT1G05653, AT1G21326, AT1G21380, AT1G21400, AT1G21590, sks8, TGA3, UGT85A1, AT1G22403, AT1G22570, A/N-InvD, AT1G22660, AT1G05767, AT1G22810, AT1G22830,
AT1G22882, CSN5A, AT1G23201, GGT1, AT1G23390, AT1G23560, AT1G23710, AT1G24147, AT1G24159, AT1G24530, AT1G24600, ASB1, TLP10, AT1G25460, AT1G25570, AT1G05983, ICME-LIKE1, AT1G26130, PERK10, SOFL1, AT1G26380, AT1G26420, AT1G26430, UPS5, EXPA10,
AT1G26773, AT1G26930, AtHB23, AT1G26970, AT1G27008, AT1G27020, AT1G06043, GSTU13, AT1G27170, AT1G27290, TAF4B, ACA1, DPL1, AT1G28280, ERF12, ERF11, AT1G28375, GRX480, AT1G28580, AT1G29060, AT1G29240, ERD2, AT1G29357, CAD1, AT1G29740,
RKF1, NUDX25, AT1G06307, AT1G06323, DLAH, MUR4, AT1G30700, AT1G30730, AT1G30755, AT1G30757, AT1G30780, VSR6, AT1G31220, XLG3, IWS1, AT1G06527, RCD1, AT1G06573, LOL1, SBT3.5, NAC014, AT1G33415, AT1G33420, AT1G33475, AT1G33590,
AT1G33600, AT1G33612, AT1G33760, MES14, AT1G34420, AT1G35340, AT1G35430, AT1G35435, AT1G35537, CINV1, AT1G36622, AT1G36640, BZIP60, SEU, AT1G43910, MIR5024, AAP5, ILL6, TRX5, AT1G45207, AT1G47130, AT1G48330, ENODL6, AT1G48950, AT1G49020,
AT1G49030, AT1G49050, RTV1, SCL3, AT1G50820, AT1G07737, AT1G07743, AT1G51400, AT1G51402, Y14, AT1G07763, AT1G51790, AT1G51805, AT1G51820, AT1G51823, AT1G51840, AT1G51850, AT1G51860, AT1G51890, AT1G51920, IAA18, AT1G52200, AT1G52565, AT1G52780, AT1G52900,
AT1G53080, SPA4, AT1G53100, AT1G53110, AT1G53233, AT1G53380, GLY3, AT1G07917, AT1G53620, WAG1, GLIP5, GLL22, CCX4, RSH3, AT1G54440, AT1G54460, NEK1, AT1G54520, AT1G54740, AT1G08017, AT1G08027, AT1G55240, MIR5635b, DEK1, AT1G55365,
NDF5, AT1G55450, AT1G55460, AT1G55475, AT1G08063, AT1G55770, HAC4, AT1G08087, NAC1, AT1G56120, AT1G56140, AT1G08127, AT1G56540, AT1G56670, Cand1, PUP18, RLP9, AT1G58225, AT1G58280, AAP1, AT1G58420, AT1G59865, PEN3, AT1G59910, AT1G08277,
AT1G60420, AT1G60783, AGD2, AT1G60970, AT1G61105, AT1G61150, AT1G61170, SC3, AT1G61360, SD1-29, AT1G61390, AT1G61440, AT1G61450, AT1G61460, AT1G61470, MLO6, AT1G61620, AT1G61760, AT1G61770, AT1G08433, AT1G08497, AT1G08507, AT1G62310, AT1G62520, AT1G62780,
AT1G62790, AT1G08563, AT1G63240, BSK7, AT1G63720, AT1G63750, AT1G63820, AT1G63830, AT1G63860, AT1G63880, DAL1, AT1G64050, AT1G64065, AT1G64610, AT1G64700, G-TMT, AT1G08757, AT1G65481, AT1G65483, AT1G08763, AT1G65486, AT1G65500, AT1G65690, AT1G65720, RK1,
AT1G65845, AT1G65850, GAD2, AT1G08797, TPX2, AT1G66080, AT1G66090, ZFP4, MMD1, AT1G66250, AT1G66465, SAG24, ABO3, AT1G66760, AT1G66780, AT1G66830, AT1G08863, AT1G66910, SVL2, AT1G67000, AT1G08887, AT1G67050, ABA4, MIR414, LINC1,
AT1G67310, AT1G67460, AT1G67470, AT1G67520, AT1G67590, SUFE2, AT1G67820, AT1G67850, AT1G67910, AT1G67920, ATTPS6, AT1G68330, AT1G68400, CRF10, AT1G68630, AT1G68680, AT1G09007, PERK9, AT1G68920, AT1G09043, AT1G69150, RPK1, WRKY57, ELF5A-3, NAP,
AT1G69520, AT1G69570, AT1G69790, AT1G69840, AT1G69900, AT1G70080, AT1G70100, AT1G70130, AT1G70200, AT1G70250, KUP6, AT1G70420, CRK2, AT1G70590, HWI1, AT1G70740, AT1G70790, CLE17, AT1G70900, HB18, AT1G70944, AT1G71015, MYBL2, LPR2, RLP12,
CK1, AT1G71910, AT1G09297, AT1G72060, AT1G72110, AT1G72120, AT1G72125, AT1G72130, AT1G72220, GER1, AT1G72620, AT1G09337, PEPR1, CLE1, HDG11, AT1G73400, NUDT21, MPK15, AT1G73810, AT1G09417, BBX16, RLP13, AT1G74330, HVA22A, AT1G74680,
AT1G74770, AT1G74780, AT1G74790, FAB1, AT1G75000, BLH3, UBC16, AT1G09557, CKX5, AT1G75580, GASA1, AT1G75810, AT1G09577, CLV1, CPK29, AT1G76065, AT1G76070, AT1G76120, AMY2, ERD14, AT1G09623, AT1G76380, PUB43, PHT1;9, AT1G76580,
AT1G76600, CML38, AT1G76660, AT1G76670, OPR1, AT1G76970, SKP2B, AAP3, AT1G09717, AT1G78010, AT1G78190, AT1G78200, AT1G78460, AT1G78480, CYP708A3, LZF1, BEH4, TBL42, AT1G78820, AT1G78830, AT1G09833, AT1G78860, CAMS1, AT1G09843, RECA1,
AT1G79160, AT1G79190, ECT8, MC6, OCT5, AT1G79570, SYP52, AT1G09903, RFO1, NUDT3, NADP-ME4, DTA4, AT1G80380, AT1G80610, AT1G80620, CCR2, PAP1, HB17, AT2G01560, ATMAP65-6, SGR5, GAD4, AT2G02060, PSKR1, PP2-B1,
PP2-B8, PP2-B10, AT2G02370, GSTZ1, GSTF3, AT2G04435, U2.10b/12, SPP, AT2G03250, WRKY3, AT2G03505, AT2G03750, SOT12, RGF8, AT2G04495, AT2G04690, GRP3S, AT2G05910, AT2G07180, CRCK3, SERK5, AT2G06185, VSR3, APK, AT2G14870,
AT2G14878, RLP19, AT2G15610, AT2G06475, AT2G06485, AT2G15830, HB1, AT2G16530, AT2G16535, AT2G06755, NAC036, AT2G17043, LYM2, HMG2, AT2G07005, P4H5, AT2G17723, AT2G17740, AT2G17760, MCA2, AT2G07045, bZIP2, HB24, AT2G19090, AT2G19120,
AT2G19130, AT2G19160, AT2G07165, AT2G19460, ACO1, KEA4, AT2G20142, RIN13, AT2G20780, AT2G20784, ULT2, AT2G20830, AT2G20835, AT2G20940, AT2G20950, GRP2B, AT2G22122, SR1, AT2G22420, AGP2, GH3.3, AT2G23200, AT2G23270, WRKY15, AT2G23321,
AT2G07900, AT2G23820, AT2G24130, CYP71B6, AT2G07990, AT2G07995, WRKY17, AT2G24600, AT2G24693, TAT3, CIPK16, AT2G25200, AT2G25125, AT2G25215, CCP3, AT2G25250, AT2G25297, RLP20, RLP21, EBF1, AT2G25520, PAPS2, AT2G25870, CYP711A1, AT2G26240,
GP ALPHA 1, PIP5K3, AT2G26520, PLA2A, KT1, AT2G26970, LCR9, AAO3, AT2G27310, AT2G27320, AT2G08195, AT2G08200, AT2G27389, AT2G27390, AT2G27500, FD3, AT2G27660, AT2G28120, AT2G28140, GATA13, AT2G28400, AT2G28570, AT2G28755, UXS6, AT2G28770,
PUB12, PLL4, AT2G28940, RBL1, GLR2.9, GLR2.8, AT2G29250, AT2G29260, AT2G29340, TOPP1, GSTU3, AT2G29485, CTF2B, UGT71D1, UGT71C1, UGT87A2, HSI2, AT2G30600, AT2G30760, AT2G30766, GSTF9, CLE6, AT2G31090, AT2G31345, AT2G31410,
AT2G31420, AT2G08440, GPX2, ATX1, AT2G31730, AT2G31800, AT2G31810, PARG2, AT2G32000, OFP16, AT2G32110, AT2G32415, AT2G32450, AT2G08520, AT2G32470, CSLB03, PHT1;5, RLP24, AT2G33170, AT2G33350, AT2G33490, LYK5, AT2G08620, AT2G08625, AT2G33780,
CIPK13, AT2G34315, AT2G34355, AT2G34750, FAH1, MEE25, EDA3, ATL9, GlcNAc1pUT2, AT2G35030, PLL1, AT2G35390, AT2G35410, AT2G35555, AT2G35640, CSLA07, OWL1, AT2G35730, AT2G35900, NHL12, ABI5, AT2G36325, AT2G36330, AT2G08790, AT2G36410,
AT2G36440, AT2G36470, AT2G08805, ProT3, AT2G36600, RPL24A, AT2G36770, XTH32, RAX2, AT2G36950, AT2G37140, AT2G08870, ZAT11, AT2G37440, AT2G37540, AT2G08885, AT2G37750, AT2G37820, AT2G08930, APD1, AT2G38255, PYL4, AT2G08960, DREB19, AT2G38350,
WRKY33, CIPK22, AT2G38550, AT2G38870, NF-YB1, AT2G09010, MLO12, ABCG1, AT2G39360, AT2G39390, AT2G39400, AT2G39410, AT2G39415, AT2G39420, TRM18, AT2G09050, ABCB6, AT2G39530, AT2G39540, BIK1, TAS1C, AT2G39865, MIR393a, AT2G09085, AT2G39960,
AT2G09100, EIF2, ATH9, AT2G40113, CZF1, GEA6, AT2G09130, AT2G09135, DREB2C, CTEXP, WRKY55, AT2G40820, AT2G09210, AT2G41020, AT2G41050, AT2G41060, AT2G41160, AT2G41178, BHLH100, AT2G41250, SSL2, AT2G41342, AUG1, AT2G09255, AT2G41440,
AT2G41450, AT2G41640, AT2G09295, NTRC, AT2G41730, AT2G41790, AT2G41835, AT2G41890, AT2G42060, AT2G42340, AT2G42350, AT2G42365, TTL3, PPC2, MAX2, AT2G42960, AT2G42980, AT2G09410, AT2G43140, TI1, TI2, AT2G43590, AT2G43890, AT2G44010, MAP2A,
EDE1, AT2G44220, AT2G44370, AT2G44380, AT2G09530, AT2G09540, UCC2, AT2G44820, ERF13, ATG8E, AT2G45220, CRR4, ZPR1, CYP76C2, AT2G45685, BAP2, AT2G45850, AT2G46170, AT2G09715, AGP16, JAR1, AT2G46380, CNGC3, CNGC11, AT2G46494,
CB5-C, AT2G46735, ZAT, PSI-P, AT2G46940, AT2G09765, PIL1, AT2G09780, ABCB4, AT2G47010, AT2G47120, SDR5, AT2G47150, AT2G09825, MYB2, DUF6, AT2G09925, UXS4, GSTF8, AT2G47890, AT2G48000, RKF3, AT3G01060, ENODL16, AT3G01230,
HIR2, AT3G01327, AT3G01328, AT3G01035, AT3G01475, LSF1, AT3G01513, RGLG1, AT3G01760, WRKY45, AT3G02010, RGP1, AT3G02242, SAMDC, AT3G01165, AT3G02840, AT3G02910, THO7, AT3G03000, AT3G03680, SIP1A, AGL57, AT3G01395, GLR1.1, AT3G04210,
AT3G01445, AT3G04220, AT3G04300, AT3G04360, PDLP4, AT3G04590, AT3G04600, WRKY39, ANX1, AT3G04700, TPR10, PR4, RALFL21, SWP, AT3G01595, AT3G05050, AT3G05165, ERCC1, AT3G05230, AT3G01625, AT3G05350, RLP30, RLP31, AT3G05440, RALFL22,
AT3G05500, AT3G05540, AT3G05545, AT3G05550, RLP33, AT3G05685, AT3G01765, RCI2B, AT3G06130, LUL4, AT3G06145, AT3G06210, SAC3B, P4H2, AT3G06450, AT3G06455, SFR2, AT3G06530, AT3G06880, AT3G06890, LCR43, AT3G07030, RPM1, AT3G07080, AT3G07190,
AT3G07195, AT3G07200, AT3G07255, AT3G07260, AT3G07320, AIR12, AT3G07580, AT3G07590, AT3G07600, IBM1, AT3G07760, AT3G08870, AT3G08880, AT3G09020, AT3G09510, EXO70H4, PAH1, AT3G09570, MDHAR, AT3G10020, AT3G10320, AT3G10720, AT3G10915, MSD1, AT3G10930,
AT3G10950, SAG20, RLP35, LBD21, AT3G11320, UGT76B1, NHL2, SYP121, AT3G11825, AT3G11850, AT3G11860, AT3G12100, ACT11, Nek7, ITN1, NANA, AT3G02585, AT3G12730, ALIS1, AT3G13000, AT3G13030, NiaP, AT3G13228, AT3G02695, DIN4,
AT3G13560, AT3G02745, AT3G02775, AT3G13910, AT3G13950, CAX9, GLIP4, AT3G14240, CYP72A7, CYP72A8, CYP72A14, AT3G14870, AT3G14880, PPI2, AT3G15358, SDE5, AT3G15480, AT3G03125, AT3G15518, AT3G15630, AT3G15635, AT3G15640, AT3G15760, SULTR3;4, CES101,
PDX1.2, UGT88A1, AT3G16525, AT3G16660, AT3G16712, ATL2, AT3G16780, RR1, AAE7, AT3G03415, AT3G03425, AT3G03445, AT3G17120, TAS3, AT3G17400, AT3G17410, AT3G03495, CNBT1, AT3G17850, TOC64-III, AT3G03615, BGLU44, AT3G18250, AT3G03685, AT3G03695,
ILR2, AT3G03705, AT3G03745, MKS1, PUB29, AT3G18950, AT3G19000, AT3G19010, AT3G19250, PUB25, ZF2, BUB3.1, AT3G03875, AT3G19690, IKU2, AT3G03905, NTMC2T5.2, PRP40C, STP4, AT3G19970, AT3G20260, AT3G20270, AT3G20350, RTL2, AT3G20430,
AT3G20640, NEK5, BBX32, 4CL5, DOF2, AT3G21305, LBO1, DMP1, CERK1, AT3G21650, UGT71B6, AT3G22060, CWLP, IQD5, AT3G04265, AT3G22350, AOX1A, WNK2, AT3G22845, RLP36, RLP38, AT3G23122, AT3G23123, AT3G23170, ESE1,
TDR1, LSH4, AT3G04505, AT3G04515, GR1, AT3G24460, AT3G24506, AT3G24508, AT3G24518, TMKL1, CLE41, ICK3, AT3G25130, AT3G04895, AT3G25400, AT3G25597, AT3G25600, AT3G25610, NIMIN-2, AT3G26010, AT3G26020, RGS1, CYP71B24, PIRL2, ARO4,
AT3G26670, SNM1, AT3G26750, AT3G26760, PES2, AT3G26910, MUB4, ARP2, TCP20, AT3G27150, AT3G27355, AT3G27390, AT3G27416, AT3G27420, AT3G27520, ATN1, MYB118, AT3G28193, GATL10, AT3G28580, AT3G28695, AT3G28700, AT3G28850, AT3G28940, AT3G29000,
AT3G29240, AT3G29760, AL3, AT3G44100, CAF1a, AT3G44261, AT3G06785, PSK3, AT3G44950, AT3G45093, LAS1, AT3G45440, NAXT1, AT3G45660, HRS1, AT3G46110, AT3G07415, MEE39, AT3G46370, RPP13, AT3G07435, AT3G46540, AT3G46600, AT3G07505, MIR5651,
RDUF1, AT3G46690, PHT4;3, AT3G46990, AT3G47070, AT3G07635, AT3G47090, AT3G47100, AT3G47250, AT3G47550, AT3G47560, AT3G47570, ABCA7, AT3G47800, AT3G47830, GTR1, AT3G48180, CYP71A22, CXE12, AT3G48760, AT3G08005, SPT1, MAPR3, PRXCA, AT3G49200,
CID10, AT3G49610, PSK4, AT3G49790, AT3G49810, AT3G49970, AT3G50130, AT3G50140, AT3G50160, AT3G50210, CEJ1, AT3G50270, HR3, HR4, IDD2, UGT72E1, GATL2, AT3G50790, AT3G50800, AT3G50880, BCS1, AT3G08170, ZAR1, MUR1, AT3G51210,
AT3G51330, AT3G51360, AT3G51440, AT3G51450, IMK2, CAM9, AT3G51940, AT3G51950, AT3G08230, AT3G52105, AT3G52330, SPP2, PUB22, AT3G52480, AT3G52520, AT3G52700, AT3G08280, AT3G52742, AT3G52748, KIPK, RTFL1, AT3G53270, CYP71B30P, GCP4, AT3G53770,
AT3G53810, AT3G53960, PTR1, AT3G54200, AT3G54290, EP3, AT3G08405, AT3G54500, AT3G54510, AT3G08420, AT3G08425, AT3G54790, PUB14, PDIL1-3, EXO70H1, AT3G55410, AT3G55420, AT3G55430, TPI, PBL1, AT3G55470, AGF2, AT3G55677, AT3G55735, AT3G55840,
SZF1, AT3G56060, AT3G56410, AT3G08745, AT3G08765, AT3G57020, AT3G08835, AT3G57070, AT3G08855, BG1, AT3G57280, ACA11, VLN3, AT3G57460, AT3G57640, U2.2, AGP23, AT3G57700, AT3G57730, AT3G57740, U2.3, AT3G57800, AT3G57880, AT3G58140, SPP1,
TTL4, PAO3, AT3G09185, PIL6, AT3G59110, AT3G59340, AT3G59350, RBL13, IQD13, AT3G59695, HLECRK, OASC, MIR827, AT3G09315, SPL12, BGLU27, AT3G60150, AT3G60320, AT3G60370, HAT3, AT3G60415, AT3G60580, AT3G09475, HAM2, AT3G61010,
PP2-A13, HDG1, AT3G61198, MYB17, AT3G61280, TRM14, CYSC1, SYP73, AT3G61560, RRP41, CRF6, AT3G61670, AT3G62000, AT3G62080, AT3G09755, AT3G62200, AT3G62650, EDL3, AT3G63070, FKD1, EDA34, AT4G00305, CRCK2, AT4G00700, CRK41,
GBF2, AT4G01130, MPK4, AT4G01735, AT4G01740, AT4G01780, AT4G01860, AT4G01865, AT4G01870, NFU1, GPAT3, AT4G01960, SAG21, MIR2936, IDD12, AT4G04235, AT4G03020, BSL1, AT4G03113, AT4G03460, AT4G03480, AT4G03495, AT4G03505, TPC1, PMP22,
AT4G04480, CRK36, CPK31, CPK27, CPK21, CPK23, PDF2, AT4G04925, AT4G05018, AT4G05030, AT4G05040, AT4G05070, AT4G05071, FUR1, SAPX, AT4G05545, MEKK3, AT4G08555, AT4G08850, FBW2, AT4G09130, CPK4, AT4G10360, AT4G10613, AT4G10720,
AT4G10970, AT4G11000, WRKY41, CRK32, AT4G11630, AT4G11680, AT4G11690, ARCK1, AT4G11900, AT4G12090, CYP706A4, AT4G12980, AT4G13180, CLE44, AT4G13370, MEE56, AT4G13550, MIR857, AT4G13615, PRR2, AT4G13820, J20, AT4G06160, RLP50, XBAT34,
AT4G14370, AT4G14450, AT4G06205, APS3, AT4G14819, AT4G14930, ABCG42, AT4G06295, BBX30, ATB' GAMMA, RTL1, CLA1, MO1, RR2, AT4G16260, CBL6, AT4G16355, INT4, AT4G16560, ACX1, CT-BMY, AT4G17098, AT4G17150, RABB1a, AT4G17215,
ERF6, AT4G17612, CBL1, AT4G17660, AT4G17700, AGD8, AT4G17950, AT4G17960, AT4G18203, AT4G18205, PUP10, AT4G18520, AT4G18530, AT4G18630, BIN2, BEH3, NIP1;2, AT4G19370, AT4G19390, MIR168a, AT4G19460, AT4G19520, AT4G19645, AT4G19650, AK-HSDH II,
AT4G19720, AT4G19860, AT4G19900, AT4G06935, AT4G19970, AT4G20250, PCAP1, AAT1, RK3, B120, AT4G07015, AT4G21500, AT4G21745, TOM1, MSRB2, AT4G21865, AT4G21890, AT4G21903, APR3, AT4G22030, SRF8, TPPG, AT4G22620, CYP706A1, AT4G22860,
AT4G22980, AT4G23015, TRM11, CRK5, CRK10, CRK11, CRK12, EMB1290, CRK18, CRK19, CRK24, AT4G23330, Tic32-IVa, AT4G23460, AT4G23470, AT4G23490, WRKY29, AT4G23610, LACS4, AT4G23860, AT4G23880, AT4G23882, AT4G23885, CSLG2, TRE1,
AT4G07240, AT4G07245, AT4G24130, AT4G24290, AT4G24300, AT4G24310, AFB4, CIPK8, AT4G24630, RBP31, AT4G07285, AT4G24920, AT4G24970, AT4G07335, AT4G25030, QWRF7, HSP23.6-MITO, SHB1, AT4G07395, DREB1A, AT4G25620, AT4G25690, QC, GPP1, AT4G25890,
AT4G25900, MEK1, ACS7, PFK3, AT4G26380, AT4G07645, CSN6B, AT4G26810, AT4G27250, AT4G27300, FEY, BGLU10, UBC9, SLAH2, AT4G27980, AT4G28150, AT4G28160, AAC3, A7, AT4G28400, AT4G28460, HAE, AT4G28703, AT4G29030, AT4G29050,
emb2726, AT4G08205, AT4G29700, CKX4, AT4G29780, MKK2, LCR63, LCR59, AT4G30090, VLN4, ATR2, AT4G30230, AT4G30240, CNGC17, AT4G08285, TET9, AT4G30490, ATG18B, AT4G30600, AT4G30640, AT4G30910, AT4G08415, AT4G31000, AT4G31020, AT4G31030,
AT4G31130, CYP83B1, AT4G08515, WRKY11, AT4G31830, ENODL15, AT4G31875, CYP82C3, AT4G31960, AT4G31985, AT4G32000, SD2-5, AT4G32630, GATA9, ZIP9, AT4G08725, AT4G33130, AT4G33140, BCA5, AT4G33920, PAB2, UGT73B2, AT4G34139, AT4G34180, CAD5,
ALDH3I1, AT4G34420, AT4G34450, AGB1, AT4G34480, AT4G09045, AT4G09055, AT4G34800, AT4G34975, bZIP19, AT4G35070, AT4G35110, AT4G35165, AT4G35170, AT4G09115, AT4G09125, LOG5, AT4G35240, MRPL11, AT4G09175, RKD5, CST, AT4G35720, AT4G35850, AT4G36000,
AT4G36140, AT4G36150, AT4G36430, AT4G36500, AT4G36520, AT4G36610, AT4G36640, AT4G36660, PMT6, BEH2, AT4G36860, AT4G36945, CEN2, AT4G37020, AT4G37100, AT4G09485, AT4G37280, AT4G37290, CYP81D8, KAI2, AT4G37480, AT4G37520, AT4G37550, NPY5, AT4G09515,
ACA2, AT4G37700, AT4G09635, AT4G37710, sks9, AT4G38545, AT4G38550, AT4G38552, AT4G38560, MYB4, GRP2, AT4G38840, SAUR15, EDS5, AT4G39170, AT4G39195, AT4G39630, PnsL4, AT4G09915, MIPS1, AT4G39820, AT4G39830, AT4G39930, AKN2, AT4G40020,
AT4G40080, LECRKA4.1, LECRKA4.2, AT5G01732, SAUR21, WRKY62, AT5G01950, AT5G01960, SIS, NAK, AT5G02670, AT5G02680, AT5G03010, AT5G03140, DIP2, AT5G00910, AT5G03320, AT5G03370, AT5G03380, AT5G03390, DPB, AT5G03435, NCS1, ATMDAR2, TRM28,
TFL1, AT5G04020, ZAT6, VTE5, MTM2, CYP77A4, CPK1, AT5G04980, AT5G05050, AT5G05085, AT5G05250, AT5G05430, AT5G05450, NHL3, AT5G07322, PMSR2, AT5G07790, AT5G07800, AT5G08139, AT5G08230, AT5G08350, AT5G08650, AT5G08660, AT5G01605, ATAF2,
AT5G09630, SCPL19, MGT7, AT5G09800, AT5G10150, AT5G10400, AT5G10410, RBK1, AT5G01795, CYP81K2, AT5G10820, AT5G10830, U6.11p, AT5G11090, AT5G11140, AT5G01865, GLR2.5, AT5G11410, AT5G11412, AT5G11730, AT5G01885, NDL2, AT5G12043, AT5G01965, AT5G02045,
JAZ10, PBS3, AT5G13400, AGL15, AT5G13950, SUVH4, AT5G02145, HEMG2, AT5G14290, CXE16, AT5G02215, MYB40, RGLG2, GASA4, AT5G15260, AT5G15265, CRLK2, AT5G15740, AT5G15745, AT5G16010, AT5G16110, AT5G16170, AAE5, AT5G16375, PFA-DSP5,
AT5G17000, GAD, AT5G17460, AT5G17760, TRP1, AT5G18210, AT5G18310, AT5G18460, AT5G18500, AT5G18640, LUL3, AT5G19090, AT5G02955, AT5G19120, TBL11, AT5G19290, AT5G19300, AT5G19440, AT5G19860, AT5G20050, HBP5, SPX1, SPS1F, TIP1, AT5G03135,
EFR, SUS1, AT5G20890, JAZ12, AT5G03295, AT5G21090, AT5G21100, AT5G21105, AT5G03325, TPR7, CAF1b, AT5G22270, NIT4, AT5G22315, AT5G22450, AT5G22540, AT5G22545, alpha-ADR, AT5G22890, CHX9, AT5G22920, SCPL34, AT5G23460, AT5G23510, AT5G23520,
CHIA, WRKY30, AT5G24130, AT5G24210, YSL2, AT5G03785, AT5G24610, LSU2, AT5G25050, AT5G25820, AT5G25920, AT5G25930, WRKY50, AT5G26180, AT5G04205, AT5G04215, AT5G26220, AT5G26690, AT5G27760, AT5G28630, WVD2, AT5G28830, AT5G32450, AT5G35200, SOS2,
SAP, AT5G36925, AT5G36930, AT5G37250, AT5G37485, AT5G37490, AT5G37540, AT5G38210, AT5G38220, AT5G38240, AT5G38300, AT5G38510, AT5G38520, TSBtype2, AT5G38810, AT5G38900, AT5G38905, AT5G38990, AT5G39000, AT5G39010, AT5G39020, ABCB27, GLP6, AT5G39240, AT5G39450,
CDF2, AT5G39865, AT5G39990, RLP54, AT5G40180, AT5G40300, AT5G06075, AT5G40590, AT5G40595, AT5G40810, AT5G40980, AT5G40981, RWP1, AT5G41100, AT5G41110, AT5G41140, AT5G41250, BSK8, AT5G41401, BEL1, AT5G41550, AT5G41670, AT5G41675, AT5G41680, AT5G41750,
AT5G06205, CIP1, AT5G41890, MIR166e, AT5G41908, AT5G42330, CML37, AT5G42720, RD21B, AT5G43064, AT5G43190, AT5G06505, AT5G06515, AT5G43440, AT5G43450, AT5G43455, AT5G43460, MIR166f, AT5G06535, BHLH92, AT5G43755, AT5G44063, AT5G44065, AT5G44230, AT5G44290,
AT5G44380, DUR, AT5G44567, AT5G06595, AT5G06615, AT5G44590, AT5G44820, AT5G44910, DUR3, AT5G45470, AT5G45475, PTR3, AT5G46080, AT5G46140, AT5G46260, AT5G46295, AT5G46325, FLS2, AT5G46510, AT5G06835, AT5G46520, AT5G46580, NAC096, AT5G46780, LCR6,
AT5G47700, AT5G47710, FRA1, CCR4, AT5G47860, RBOHD, RABA4C, AT5G47970, PAT1, BBX8, TGG3, BIR1, ATGLR1.2, GLR1.3, sks3, AT5G48540, AT5G48605, AT5G48657, AT5G48660, AT5G48800, HRB1, AT5G07355, RLP56, GATA16, AAP6,
AT5G07465, AT5G49780, EXO70F1, APC2, ERD1, AT5G51190, AT5G51465, AT5G51560, AT5G07825, AT5G51800, AT5G07835, AT5G07845, PGM, AT5G51830, AGL71, AT5G51880, EXO70A3, AT5G52750, AT5G52840, MAKR5, AT5G53030, AT5G53110, SPDS3, AT5G07955, VPS26A,
YSL3, CB5-E, AT5G08065, AT5G54020, ILL3, AT5G54170, PTAC15, AT5G08175, AT5G08195, AT5G54400, Fh5, AT5G54720, AT5G54850, AT5G54855, AT5G54860, AT5G54940, AT5G54950, MYB120, AT5G55055, AT5G55060, AT5G55100, MAP65-1, PPX2, AT5G08275, AT5G08285,
AT5G55460, AT5G55860, AT5G55980, AT5G56160, ARP8, AT5G56190, ATCRT1, AT5G56460, AT5G08595, AT5G56555, AT5G56560, HAG2, AT5G56745, MT1B, AT5G56800, AT5G08675, AT5G56960, AT5G08685, AT5G56975, ckl12, ACA8, PSD2, AT5G57230, AT5G57500, XTH25,
AT5G08725, CIPK21, AT5G08735, COL5, AT5G08765, AT5G58375, AT5G58530, AT5G58610, TRM31, AT5G58640, PSY1, AT5G58660, AT5G58680, AT5G58720, CRCK1, AT5G08915, AT5G59450, AT5G59680, AT5G59732, AT5G59790, AT5G59930, AT5G59990, SEN2, AT5G60240, AT5G60250,
AT5G60270, LecRK-I.9, AT5G60310, MIR391, SIZ1, AT5G60760, ABCF1, RLK1, AT5G61260, AT5G61330, AT5G61340, TOC1, AT5G61390, AT5G61400, ACHT5, AT5G61520, AT5G61530, AT5G61540, AT5G61560, BON1, AT5G62260, BAG7, AT5G62440, AT5G62460, AT5G62560,
GTR2, TUB2, AT5G62720, AT5G09125, AT5G09130, AT5G09145, AT5G63080, AT5G63085, emb2746, AT5G09165, AT5G63490, AT5G63500, GAMMA CAL1, ARI15, DGK2, UVR8, HDH, AT5G63900, GCH, OPT4, AT5G64420, AT5G64590, CMPG2, AT5G64710, AT5G09265,
WRKY51, PROPEP3, CPR5, ATH13, AT5G65015, AT5G65130, GCL1, GRF8, AT5G65440, AT5G65600, ACS5, AT5G65820, AT5G09505, AT5G09515, PSK5, AT5G09545, AT5G09555, AT5G65980, CPK28, NAC105, AT5G66480, AT5G66490, AT5G66600, DAR3, AT5G66675,
AT5G66720, AT5G09695, IDD1, ASL1, AT5G66890, AT5G66900, sks17, AT5G67340, AT5G67350, AT5G67430, FH6, AT5G67630, CIPK9, CYP78A8, AT1G01300, AT1G01320, AT1G01335, UGT72B3, AT1G01440, AT1G01448, ACS2, CYP86A4, AT1G01670, AT1G01840, AT1G02180,
AT1G02190, AT1G02210, NAC005, AT1G04103, AT1G02350, NIMIN1, AT1G03040, AT1G03050, AT1G03230, AT1G03290, AT1G03400, ABCC5, AT1G04150, RPS15, AT1G04280, AT1G04295, CRY2, CKL13, AT1G04645, AT1G04680, KAB1, AT1G05020, AT1G04327, AT1G04333, AT1G05087,
MAPKKK18, AT1G05136, ZIP5, AT1G05380, AT1G05450, chr31, UGT75B1, AT1G05575, AT1G05640, AT1G05910, AT1G06020, AT1G06070, GLX2-4, AT1G06135, MYB13, AT1G04453, TPS7, AT1G06480, CalS7, PDS1, AT1G06640, LSH6, AT1G07128, AT1G07135, AT1G07175,
NDA1, NPC1, UGT71C5, AT1G07480, RTFL3, AT1G04603, AT1G07590, MT1A, AT1G07870, ATMPK13, AT1G07885, TGA9, ACHT4, AT1G08800, CSD1, BON3, H2AXA, AT1G08890, ERD6, NP1, AT1G09170, AT1G09176, AT1G09250, AT1G09490, PIF3,
GLP5, AT1G09625, AT1G09645, SK41, RAS1, LRR XI-23, AT1G09995, AT1G10000, AAP8, AT1G04773, AT1G10120, AT1G10220, ARR4, Pol{lambda}, NAT8, XTH33, PUB18, AT1G10585, PHS1, AT1G10740, AT1G10750, AT1G10900, AT1G11100, AT1G11110, MLO2,
AT1G04853, CXXS1, AT1G04867, AT1G11700, AT1G11820, APA1, AT1G11940, AT1G12010, AT1G12064, FMO GS-OX5, EIF4B2, AT1G04987, AT1G13195, AT1G13200, AT1G13360, AT1G05013, GAPC2, AT1G13448, AT1G13480, AT1G13485, AT1G13680, WRKY4, VIK, AT1G14060, AT1G14185,
AT1G14260, MIOX1, PER4, AT1G14550, AT1G14580, AT1G14640, AT1G14686, HB32, RDR1, AT1G14820, AT1G05127, AT1G15060, LPP2, AT1G05153, AT1G15165, AT1G15170, ABCG35, PDF1A, AT1G15415, AT1G15420, AT1G15430, AT1G15530, AT1G15540, AT1G05193, AT1G15730,
AT1G15740, AT1G15757, AT1G05233, AT1G16515, AT1G16520, AT1G16670, UBC36, UBP15, CAT8, AT1G05297, ICR1, GSTU25, AT1G17230, AT1G17232, RTFL11, RLP2, AT1G05303, AT1G17360, JAZ5, EER4, ATB BETA, VPS46.1, ATMPK8, AT1G18160, AT1G18360,
AT1G18382, IBS1, AT1G18720, PnsB4, AT1G18740, AT1G05447, WRKY61, AT1G18900, DA1, AT1G05493, AT1G05497, AT1G19330, AT1G19340, AT1G19373, AT1G19376, AT1G19380, AT1G19550, PDF1.4, AT1G05507, BEL10, AT1G19710, CNGC8, AT1G19860, AT1G19880, MGH3,
AT1G20310, SMT2, ERD10, AT1G20460, CYCB2;3, WOX14, AT1G20823, AT1G05607, TMT1, XCP2, AT1G20890, AT1G05617, IGMT3, IGMT2, AT1G05643, AT1G05657, AT1G05663, AT1G05667, U6atac2, emb2170, AT1G21395, SCL1, AT1G21520, AT1G21550, AT1G21560,
AT1G21670, AT1G22100, AT1G05727, AT1G22180, AT1G22200, TPPC, AT1G05737, PAPP2C, UGT85A3, AT1G22430, AT1G22610, MYB3, AT1G22890, AT1G23330, CSLA03, AT1G05827, BCA3, AT1G23810, AT1G23830, AT1G23840, TPS9, AT1G23970, AT1G23985, AT1G24130, FH4

Transcription factor: WRKY40 (WRKY DNA-binding protein 40)
